# abnormal motor coordination/balance

Organism: Rattus norvegicus
Source: Rat Genome Database, Mammalian Phenotype annotations

altered ability of an animal to maintain skillful and effective interaction of movements or maintenance of equilibrium

Genes whose perturbation gives this phenotype (5):
- Bace1 (beta-secretase 1): PMID:28281673
- Gnal (G protein subunit alpha L): PMID:31678405
- Mecp2 (methyl CpG binding protein 2): PMID:27329765
- Park7 (Parkinsonism associated deglycase): PMID:24969022
- Pink1 (PTEN induced kinase 1): PMID:24969022

Further genes annotated to more specific terms (10):
Arsb Cplx1 Galt Htt Kcnq1 Myo5a Ngly1 Oprl1 Slc9a6 Ube3a

Identifier: MP:0001516
Parent terms: is a abnormal motor capabilities/coordination/movement
Child terms with annotated genes: ataxia (1); impaired coordination (6); impaired swimming (1); impaired balance (3); enhanced coordination (1)
